# NEK6 (NIMA related kinase 6)

Organism: Homo sapiens
Source: KEA3, PhosphoSitePlus 2021 library
Content: substrates from PhosphoSitePlus

Substrates (14):
ACD, CDK7, DDR1, EML4, GRIN1, HSPA1B, KIF11, KIF20A, NUP98, PSMD2, RBL2, RPS6KB1, SGK1, STAT3
